Organism: Homo sapiens
Source: ChEA3 tissue library, endocrine glands
Content: genes co-expressed with the factor in samples of this tissue

Co-expressed genes (300):
RPL23AP62, RLN2, DBNDD1, HSPD1P11, HERC2P7, HMGA1P3, HNRNPA3P12, MTMR8, RP11-603B24.1, GNMT, RPS3AP1, PCDHB17P, OR8B6P, RP11-560B16.5, GARIN1B, OR13C3, HORMAD2, SPO11, RP11-366M4.17, RP11-123M21.2, RP11-1072N2.2, RPS24P17, RP11-138H8.4, ENSAP1, RP13-580B18.2,
OR3A1, RP3-514P16.1, RPL12P34, PAX3, SYNGR4, OR8B7P, AC098831.4, DRGX, SLC8A3, GABARAPL3, CXorf58, FHP1, RP11-467L19.8, DDX50P2, PRG4, RP11-295H24.3, RANP4, ACTG1P19, SMC1B, DNMT3L, RP5-1107A17.2, TPM3P9, RP11-266L9.1, RPS15AP12, DRC7,
DNAJC5G, MGAT4EP, RPL23AP28, PCDHB5, RP11-6B6.3, LAMB4, RP11-65N13.6, SPATA22, TNNI3K, RP3-399J4.2, FAUP2, TPI1P1, RP11-277P12.6, RPL6P25, C3orf18, DDX50, TCP11, RP11-129B9.1, NPM1P35, HOXD10, PXDNL, C22orf46P, RPSAP18, RAD51AP2, CFAP210,
RP11-307L3.2, RPS24P13, ACSM6, RP11-567M21.3, CYLC2, RBM8B, SUGT1P2, AC108039.1, PAGE2B, FMNL1, RUNX3, PCDHB18P, FBXO45, SVOP, TEN1-CDK3, RP11-257K9.8, CFAP410, RPS4XP9, AL592183.1, TMEM39A, SHC1P2, CCR6, ANP32BP3, RP11-177B4.1, BCAT2,
RP11-149F8.3, ZDHHC22, RP11-349N19.2, CKLF-CMTM1, AC008686.1, TEN1, BACH2, POLL, BEST2, TERB1, FH, AL360294.1, REEP1, HORMAD1, TBX6, IL40, AC115617.2, RPL23AP24, AC026248.1, UBTFL9, AL928654.7, H2AC1, B4GAT1, AADAT, CACNG2,
LRRC46, TMEM109, SLC22A3, ARSG, CH17-5A7.1, MCTS2, LINC00933, AXDND1, SUN3, MTND1P32, SLC6A20, IL12B, ARHGAP42P5, LRRC37A9P, IL10, SCN11A, TRIM16, NANOGP1, DUX4L19, AC009487.6, FHIT, TAFA3, ZNF354C, DNAJC21, TFB1M,
PRAME, LUZP4, GABRP, RP1-89D4.1, NEIL2, CABP4, RPL5P12, C10orf95, SEC11A, DCAF4L2, NCR1, ANGPT4, LINC03042, EGLN3, SRGAP1, DNAH3, RP5-890O15.3, RPSAP29, FLG2, CLN8, RRP1B, SKOR1, KLRK1, RPS6P21, RP11-43P5.1,
TPM4P1, PNPLA5, TBC1D3P2, UCKL1, APOBEC3G, CCNB1IP1, RP11-592N21.1, C19orf67, RP5-828K20.1, PRR16, ADH6, CCDC28A-AS1, IFT88, RP11-29O13.1, RP11-680E19.1, SUSD5, FADS6, RP11-462B18.1, SCGB2A2, BCOR, SH2D1B, PKP2, RPGRIP1, CTB-159G17.4, PHAX,
CALM2P2, SPEF2, REG3A, OTC, RPL12P4, SALL4, ANKRD16, TP63, LYPD4, APELA, G6PC1, GTF3C2, RPSAP74, AC073055.2, RPSAP53, GALNT4, FLRT1, RP11-290O12.1, ARGFXP2, RP1-27O5.3, PRRX2, FAM133A, VIL1, RBFOX3, CYSRT1,
SLC25A48, RPL31P2, DNAL1, SOHLH2, GRHL1, CHST5, RP11-1113L8.6, TTL, ZIC1, PMS2P9, CPAP, NPAP1P3, ZNF395, GALK2, CHMP4B, MAGEA11, NANOS3, RPS6KL1, BUB1, PRRG3, SYCP2, PCDHGA10, GPR85, BAP1, FGF23,
SEPTIN12, ARHGEF26, RPL12P13, LPAR4, RPL12P16, ORC6, CNPY3, CREG2, RP11-290L7.5, RAC1, KCNK10, HTATSF1P1, C1QBP, FAABTP, GP2, MIR1915HG, MYOG, FZD7, RP11-113I24.1, RGPD3, COL9A1, WASH4P, RP11-312J18.5, RP11-294C11.10, DIS3L,
UBTFL11, EYA1, RP11-492D6.3, MIXL1, DDX4, RP11-1212A22.4, AC104389.2, TFEB, GVQW1, ZGLP1, VAV1, ST13P5, CCDC158, FBXO47, KCNMB1, FRG1BP, PIGH, TEX11, ZNF429, HEATR3, RP11-473P24.2, POLR3H, PDGFA, NPIPB4, LIPH

Transcription factor: TP73 (tumor protein p73)
